Organism: Mus musculus
Source: miEAA, GO Annotations mature

microRNAs (2):
- mmu-miR-124-3p
- mmu-miR-99a-5p

microRNA set: negative regulation of macrophage activation (GO:0043031)
